# gga-miR-12265-5p

Organism: Gallus gallus
Source: miRDB v6.0
Method: targets predicted by MirTarget, scored from 50 to 100; a score above 80 is most likely real

Predicted targets, score 80 to 90 (42):
DUSP14, SCN8A, ECHDC2, SLC44A1, KCNQ3, MTFR2, GUF1, VCAN, ONECUT2, RABEP1, RBM38, SCIN, RIMS3, TRIM29, LMX1B, LRP12, GLTSCR1L, ADRA1A, CALCA, SPPL2A, SGMS1, FAM219A, MYNN, KDM6A, KANK3,
BRF1, EXOC5, CPEB2, ARHGAP45, SYAP1, TNFRSF14, SPP2, GFOD1, TWF1, ABR, PDE10A, DYRK2, UBXN2B, UPF3B, NAGPA, LOC421415, BNC2

Predicted targets, score 90 to 100 (20):
BNIP2 CACNA1D CLOCK CUL4B DDC GOLM1 KLF5 LOC422151 LOC422895 MYRIP NETO1 PDE7A RALBP1 ST3GAL1 SV2B TBL1XR1 TM7SF3 TMEM132E TTLL9 YWHAG

Transcript models since retired from RefSeq, score 80 or more (80):
XM_003641317 XM_004935144 XM_004937195 XM_004941832 XM_004949222 XM_015274672 XM_015275975 XM_015277068 XM_015277069 XM_015277519 XM_015277524 XM_015278173 XM_015278174 XM_015278175 XM_015278176 XM_015278177 XM_015278178 XM_015278179 XM_015278204 XM_015278347 XM_015278348 XM_015278349 XM_015279006 XM_015281985 XM_015282433
XM_015283081 XM_015283795 XM_015283815 XM_015283817 XM_015283846 XM_015285396 XM_015286339 XM_015286340 XM_015286694 XM_015287873 XM_015289127 XM_015289693 XM_015289832 XM_015291426 XM_015291427 XM_015292484 XM_015292975 XM_015292976 XM_015292977 XM_015292978 XM_015292979 XM_015292980 XM_015292981 XM_015292982 XM_015292983
XM_015292984 XM_015292985 XM_015292986 XM_015292988 XM_015292989 XM_015292990 XM_015292991 XM_015292992 XM_015292993 XM_015292994 XM_015292997 XM_015292999 XM_015293000 XM_015293002 XM_015293005 XM_015293049 XM_015293051 XM_015293604 XM_015293605 XM_015293607 XM_015294726 XM_015295836 XM_015295837 XM_015296375 XM_015296456
XM_015297840 XM_015299928 XM_015299930 XM_015300258 XM_015300259
